TERAZOSIN
Homo sapiens, Harmonizome dataset DGIdb Drug Targets 2026

A piperazine that has formula C19H25N5O4. (Chemical Entities of Biological Interest Ontology, CHEBI_9445)

Link: https://dgidb.org/results?searchType=drug&searchTerms=TERAZOSIN
Set type: drug
Association: protein-drug associations by data aggregation and curation
Measurement: association by data aggregation

Genes (9):
- ADRA1D (adrenoceptor alpha 1D)
- ADRA1B (adrenoceptor alpha 1B)
- ADRA1A (adrenoceptor alpha 1A)
- HTT (huntingtin)
- CYP2C9 (cytochrome P450 family 2 subfamily C member 9)
- CYP2C19 (cytochrome P450 family 2 subfamily C member 19)
- CYP1A2 (cytochrome P450 family 1 subfamily A member 2)
- CYP2D6 (cytochrome P450 family 2 subfamily D member 6 (gene/pseudogene))
- CYP3A4 (cytochrome P450 family 3 subfamily A member 4)
